regulation of brown fat cell differentiation (GO:0090335)
Mus musculus, miEAA, GO Annotations indirect mature

microRNAs (21):
mmu-miR-370-3p mmu-miR-188-5p mmu-miR-204-5p mmu-miR-195a-5p mmu-miR-450a-5p mmu-miR-129-5p mmu-miR-138-5p mmu-miR-199a-5p mmu-miR-9-5p mmu-miR-1192 mmu-miR-666-3p mmu-miR-22-3p mmu-miR-34a-5p mmu-miR-217-5p mmu-miR-15a-5p mmu-miR-200a-3p mmu-miR-99b-5p mmu-miR-146b-5p mmu-miR-29b-3p mmu-miR-495-3p mmu-miR-7b-5p
